general adaptation syndrome
Rattus norvegicus, Gene Ontology annotations

General adaptation syndrome is the set of changes in various organ systems of the body, especially the pituitary-endocrine system, in response to a wide range of strong external stimuli, both physiological and psychological. It is described as having three stages: alarm reaction, where the body detects the external stimulus; adaptation, where the body engages defensive countermeasures against the stressor; and exhaustion, where the body begins to run out of defenses.

Identifier: GO:0051866
Synonyms: general adaptation syndrome, physiological process; general adaptation syndrome, physiological response; physiological process during general adaptation syndrome; physiological response during general adaptation syndrome
Parent terms: is a multicellular organismal response to stress
Child terms with annotated genes: general adaptation syndrome, behavioral process (5)
Aspect: biological process
Evidence codes: IDA direct assay; IEA electronic annotation; ISO sequence orthology; ISS sequence or structural similarity

Genes annotated directly (7):
- Crh (corticotropin releasing hormone): involved in, IEA; ISO
- Crhr1 (corticotropin releasing hormone receptor 1): involved in, ISS; ISO
- Crhr2 (corticotropin releasing hormone receptor 2): involved in, IDA PMID:8703220; IEA; ISO
- Nr4a2 (nuclear receptor subfamily 4, group A, member 2): acts upstream of or within, ISO
- Ucn (urocortin): involved in, IDA PMID:7477349; IDA PMID:8703220; IEA; ISO
- Ucn2 (urocortin 2): involved in, ISS; ISO
- Ucn3 (urocortin 3): involved in, IEA; ISO

Further genes annotated to more specific terms (4):
Hcn1, Penk, Tmem74, Zfp212
